# cdc2cyclin

Organism: Homo sapiens
Source: Harmonizome dataset GeneRIF Biological Term Annotations
Set type: biological term
Association: gene-biological term associations from literature-supported statements describing functions of genes
Measurement: association by literature curation

Genes (8):
- CCNB1 (cyclin B1)
- CDK1 (cyclin dependent kinase 1)
- ITPR1 (inositol 1,4,5-trisphosphate receptor type 1)
- NHERF1 (NHERF family PDZ scaffold protein 1)
- NINL (ninein like)
- PLK1 (polo like kinase 1)
- PLK3 (polo like kinase 3)
- STIL (STIL centriolar assembly protein)
